Organism: Saccharomyces cerevisiae S288C
Source: Alliance of Genome Resources disease annotations
Evidence codes: IEA electronic annotation; ISS sequence or structural similarity

Associated genes (6):
- CUP9 (Cup9p): implicated, ISS based on MEIS1 (Hsa) PMID:25860149 | implicated via orthology, IEA based on Meis1 (Mmu), unc-62 (Cel)
- PTP1 (tyrosine protein phosphatase PTP1): marker via orthology, IEA based on Ptprd (Rno)
- PTP3 (tyrosine protein phosphatase PTP3): marker via orthology, IEA based on Ptprd (Rno)
- SMF1 (divalent metal ion transporter SMF1): marker via orthology, IEA based on SLC11A2 (Hsa)
- SMF2 (divalent metal ion transporter SMF2): marker via orthology, IEA based on SLC11A2 (Hsa)
- SMF3 (putative divalent metal ion transporter SMF3): marker via orthology, IEA based on SLC11A2 (Hsa)

Disease: restless legs syndrome
A central nervous system disease characterized by throbbing, pulling creeping or other unpleasant sensations in the legs and the irresistible urge to move them.
Identifier: DOID:0050425
Synonyms: Ekbom syndrome; hereditary acromelalgia; PERIODIC LIMB MOVEMENTS IN SLEEP; Restless Legs; Restless Leg Syndrome; WED
Parent terms: is a syndrome; is a Intrinsic Sleep Disorders; is a Parasomnias
